# inositol phosphate phosphatase activity

Organism: Xenopus laevis
Source: Gene Ontology annotations
Aspect: molecular function
Evidence codes: IEA electronic annotation

Catalysis of the reaction: inositol phosphate(n) + H2O = inositol phosphate(n-1) + phosphate. This reaction is the removal of a phosphate group from an inositol phosphate.

Genes annotated directly (3):
- inpp5b.L (inositol polyphosphate-5-phosphatase B L homeolog): enables, IEA
- ocrl.L (oculocerebrorenal syndrome of Lowe L homeolog): enables, IEA
- ocrl.S (oculocerebrorenal syndrome of Lowe S homeolog): enables, IEA

Further genes annotated to more specific terms (15):
bpnt2.S, inpp5j.L, inpp1.L, impa1.S, impa1.L, inpp5a.L, bpnt2.L, inpp5d.L, pten.L, bpnt1.L, impa2.S, inpp5a.2.L, pten.S, inpp5a.S, impa2.L

Identifier: GO:0052745
Parent terms: is a phosphatase activity
Child terms with annotated genes: inositol bisphosphate phosphatase activity (2); inositol trisphosphate phosphatase activity (7); inositol tetrakisphosphate phosphatase activity (3); inositol pentakisphosphate phosphatase activity (1); inositol monophosphate phosphatase activity (6)
